Organism: Mus musculus
Source: DIANA-TarBase v9

Targets supported by HITS-CLIP (2):
Macf1, Spty2d1

microRNA: mmu-miR-3100-5p
